specification of loop of Henle identity
Mus musculus, Gene Ontology annotations

The process in which the loop of Henle of the kidney nephron acquires its identity.

Identifier: GO:0072086
Synonyms: specification of intermediate tubule identity
Parent terms: is a specification of nephron tubule identity; part of loop of Henle development
Aspect: biological process
Evidence codes: IEP expression pattern

Genes annotated directly (4):
- Hes5 (hes family bHLH transcription factor 5): involved in, IEP PMID:15821257
- Irx1 (Iroquois homeobox 1): involved in, IEP PMID:17875669
- Irx2 (Iroquois homeobox 2): involved in, IEP PMID:17875669
- Irx3 (Iroquois related homeobox 3): involved in, IEP PMID:17875669
